Relations of Homo sapiens MBOAT7 in MSigDB transcription factor motif sets, through Pathway Commons

MBOAT7 has its expression controlled by SP1.